Cell type: thoracic dorsal root ganglion BRN3A neuron, peripheral nervous system
Species: Homo sapiens
Database: Human Reference Atlas ASCT+B tables
Located in: Thoracic dorsal root ganglion
Organ: peripheral nervous system
References: Rostock (2018) https://doi.org/10.1016/j.neuroscience.2017.11.047; https://doi.org/10.1016/j.neuroscience.2017.11.047; Schonemann (2012) https://doi.org/10.1210/en.2011-1545; https://doi.org/10.1210/en.2011-1545; Haberberger (2019) https://doi.org/10.3389/fncel.2019.00271

Protein markers (1):
- POU4F1 (POU class 4 homeobox 1)
